Organism: Rattus norvegicus
Source: Reactome, Enrichment Map gene sets
Note: members projected from human orthologs

Genes (3):
- Prodh2 (proline dehydrogenase 2)
- Prodh1 (proline dehydrogenase 1)
- Aldh4a1 (aldehyde dehydrogenase 4 family, member A1)

Pathway: Proline catabolism
Identifier: R-RNO-70688.1
